'de novo' protein folding
Schizosaccharomyces pombe, Gene Ontology annotations

The process of assisting in the folding of a nascent peptide chain into its correct tertiary structure.

Identifier: GO:0006458
Synonyms: nascent chain protein folding
Parent terms: is a protein folding
Child terms with annotated genes: 'de novo' cotranslational protein folding (12)
Aspect: biological process
Evidence codes: IBA biological aspect of ancestor; IEA electronic annotation; ISO sequence orthology; NAS non-traceable author statement

Genes annotated directly (3):
- aim29 (protein aim29): involved in, NAS
- rot1 (chaperone Rot1): involved in, IEA; IBA
- zpr1 (EF-1 alpha-binding zinc finger protein Zpr1): involved in, ISO PMID:36630955

Further genes annotated to more specific terms (12):
asa1, ceo5, hgh1, hsp90, rng3, sks2, SPOM_SPBC3E7.07C, ssz1, tel2, tti1, tti2, zuo1
